GO term: SMN-Sm protein complex
Species: Bos taurus
Database: Gene Ontology annotations
Description: A protein complex formed by the association of several methylated Sm proteins with the SMN complex; the latter contains the survival motor neuron (SMN) protein and at least eight additional integral components, including the Gemin2-8 and unrip proteins; additional proteins, including galectin-1 and galectin-3, are also found in the SMN-SM complex. The SMN-Sm complex is involved in spliceosomal snRNP assembly in the cytoplasm.
Identifier: GO:0034719
Parent terms: is a Sm-like protein family complex; part of cytoplasm
Child terms with annotated genes: SMN complex (9)
Aspect: cellular component
Evidence codes: IBA biological aspect of ancestor; IEA electronic annotation; ISS sequence or structural similarity

Genes annotated directly (11):
- DDX20 (DEAD-box helicase 20): part of, IEA
- GEMIN2 (gem nuclear organelle associated protein 2): part of, IEA
- GEMIN5 (gem nuclear organelle associated protein 5): part of, IEA
- GEMIN7 (gem nuclear organelle associated protein 7): part of, IEA; ISS
- GEMIN8 (gem nuclear organelle associated protein 8): part of, ISS; IEA
- LOC107132556 (small nuclear ribonucleoprotein G-like): part of, IBA
- SNRPB (small nuclear ribonucleoprotein polypeptides B and B1): part of, IEA; ISS
- SNRPD1 (small nuclear ribonucleoprotein D1 polypeptide): part of, IBA; ISS
- SNRPD2 (small nuclear ribonucleoprotein D2 polypeptide): part of, ISS; IEA
- SNRPG (small nuclear ribonucleoprotein polypeptide G): part of, ISS; IBA
- STRAP (serine/threonine kinase receptor associated protein): part of, ISS; IEA

Genes annotated directly: part of, ISS (4):
- SNRPF (small nuclear ribonucleoprotein polypeptide F)
- SNRPE (small nuclear ribonucleoprotein polypeptide E)
- SMN2 (survival of motor neuron 2, centromeric)
- GEMIN6 (gem nuclear organelle associated protein 6)

Further genes annotated to more specific terms (1):
- GEMIN4 (gem nuclear organelle associated protein 4)
